microRNA set: ovarian follicle development
Species: Homo sapiens
Database: miEAA, miRPathDB GO Biological process mature

microRNAs (15):
- hsa-miR-125a-5p
- hsa-miR-126-3p
- hsa-miR-133b
- hsa-miR-145-5p
- hsa-miR-181a-5p
- hsa-miR-184
- hsa-miR-205-5p
- hsa-miR-206
- hsa-miR-218-5p
- hsa-miR-22-3p
- hsa-miR-224-5p
- hsa-miR-29a-3p
- hsa-miR-29b-3p
- hsa-miR-31-5p
- hsa-miR-34a-5p
